# Exogenous Hyperinsulinism

Organism: Homo sapiens
Source: DisGeNET, all sources
Class: Disease or Syndrome

Score 0.3 or more (26):
- CD40 (CD40 molecule)
- CD68 (CD68 molecule)
- COL3A1 (collagen type III alpha 1 chain)
- TSC22D3 (TSC22 domain family member 3)
- FANCA (FA complementation group A)
- FANCC (FA complementation group C)
- FBN1 (fibrillin 1)
- FCGR3B (Fc gamma receptor IIIb)
- GCG (glucagon)
- GLUD1 (glutamate dehydrogenase 1)
- GPX1 (glutathione peroxidase 1)
- HMOX1 (heme oxygenase 1)
- INS (insulin)
- INSR (insulin receptor)
- IRS1 (insulin receptor substrate 1)
- ITGAM (integrin subunit alpha M)
- LEP (leptin)
- LEPR (leptin receptor)
- MC4R (melanocortin 4 receptor)
- MRC1 (mannose receptor C-type 1)
- NOS3 (nitric oxide synthase 3)
- PTPN1 (protein tyrosine phosphatase non-receptor type 1)
- CCL2 (C-C motif chemokine ligand 2)
- TNF (tumor necrosis factor)
- CD163 (CD163 molecule)
- NEIL1 (nei like DNA glycosylase 1)

UMLS: C1257964
